extracellular exosome biogenesis
Homo sapiens, miEAA, miRPathDB GO Biological process mature

microRNAs (1):
hsa-miR-5681a
